Organism: Homo sapiens
Source: Enrichr library GlyGen Glycosylated Proteins 2022
Set type: proteins carrying a glycan
Resource: https://www.glygen.org/

Genes (54):
- ADAM15 (ADAM metallopeptidase domain 15)
- AGRN (agrin)
- ATF6 (activating transcription factor 6)
- ATRN (attractin)
- C4A (complement C4A (Chido/Rodgers blood group))
- C4B (complement C4B (Chido/Rodgers blood group))
- CD47 (CD47 molecule)
- CLDND1 (claudin domain containing 1)
- CLU (clusterin)
- CNN3 (calponin 3)
- COL12A1 (collagen type XII alpha 1 chain)
- COL6A3 (collagen type VI alpha 3 chain)
- DGCR2 (DiGeorge syndrome critical region gene 2)
- ENTPD2 (ectonucleoside triphosphate diphosphohydrolase 2)
- FBN1 (fibrillin 1)
- FGA (fibrinogen alpha chain)
- FN1 (fibronectin 1)
- FOLR1 (folate receptor alpha)
- GGH (gamma-glutamyl hydrolase)
- GOLM1 (golgi membrane protein 1)
- GUSB (glucuronidase beta)
- HLA-C (major histocompatibility complex, class I, C)
- HPX (hemopexin)
- ICAM2 (intercellular adhesion molecule 2)
- ITGB1 (integrin subunit beta 1)
- LAMA5 (laminin subunit alpha 5)
- LAMP1 (lysosome associated membrane protein 1)
- LAMP2 (lysosome associated membrane protein 2)
- LRP1 (LDL receptor related protein 1)
- LTF (lactotransferrin)
- MOGS (mannosyl-oligosaccharide glucosidase)
- MYORG (myogenesis regulating glycosidase)
- NCAN (neurocan)
- NRXN1 (neurexin 1)
- PCDHGB1 (protocadherin gamma subfamily B, 1)
- PCDHGB2 (protocadherin gamma subfamily B, 2)
- PCDHGB4 (protocadherin gamma subfamily B, 4)
- PCDHGB5 (protocadherin gamma subfamily B, 5)
- PCDHGB7 (protocadherin gamma subfamily B, 7)
- PIP (prolactin induced protein)
- PLXNB2 (plexin B2)
- PPT1 (palmitoyl-protein thioesterase 1)
- PSAP (prosaposin)
- SARS1 (seryl-tRNA synthetase 1)
- SEC22B (SEC22 homolog B, vesicle trafficking protein)
- SLC7A1 (solute carrier family 7 member 1)
- SSR1 (signal sequence receptor subunit 1)
- TENM2 (teneurin transmembrane protein 2)
- THBS1 (thrombospondin 1)
- TRAM1 (translocation associated membrane protein 1)
- UMOD (uromodulin)
- UPK3BL1 (uroplakin 3B like 1)
- VIL1 (villin 1)
- ZG16B (zymogen granule protein 16B)

Set: G39619TI
